histone H2AK119 ubiquitin ligase activity
Bos taurus, Gene Ontology annotations

Catalysis of the transfer of a ubiquitin molecule to histone 2A at the lysine-119 residue.

Identifier: GO:0140862
Synonyms: histone H2A-K119 ubiquitin ligase activity; histone ubiquitin ligase activity (H2A-K119 specific)
Parent terms: is a histone H2A ubiquitin ligase activity
Aspect: molecular function
Evidence codes: IEA electronic annotation; ISS sequence or structural similarity

Genes annotated directly (3):
- PCGF3 (polycomb group ring finger 3): enables, ISS; IEA
- PCGF5 (polycomb group ring finger 5): enables, ISS
- RNF2 (ring finger protein 2): enables, IEA
